Organism: Drosophila melanogaster
Source: FlyEnrichr library GO Cellular Component 2018
Set type: genes annotated to a Gene Ontology cellular component

Genes (15):
Vha68-2, Vha55, Vha36-1, VhaAC39-2, Vha44, Vha100-2, VhaM9, Vha13, Vha26, VhaSFD, VhaAC45, VhaPPA1-1, Vha16-1, Vha14-1, VhaAC39-1

Set: plasma membrane proton-transporting V-type ATPase complex (GO:0033181)
